opiate dependence
Homo sapiens, Alliance of Genome Resources disease annotations

A drug dependence that involves the continued use of opiate drugs despite despite problems related to use of the substance.

Identifier: DOID:2559
Synonyms: Disorder, Opioid-Related; Narcotic Abuse; Narcotic Abuses; Narcotic Addiction; Narcotic Dependence; ODS1
Parent terms: is a Narcotic-Related Disorders; is a drug dependence
Child terms with annotated genes: morphine dependence (33); heroin dependence (65)
Evidence codes: IAGP association of genotype and phenotype; IDA direct assay; IEA electronic annotation; IEP expression pattern; IMP mutant phenotype

Associated genes (28):
- ABCB1 (ATP binding cassette subfamily B member 1): implicated, IAGP PMID:24950410; IAGP PMID:17178268; IAGP PMID:24086514; 1 more
- AKT1 (AKT serine/threonine kinase 1): marker via orthology, IEA based on Akt1 (Rno)
- ANKK1 (ankyrin repeat and kinase domain containing 1): implicated, IAGP PMID:19373123
- ARRB2 (arrestin beta 2): marker, IEP PMID:14969742 | implicated, IAGP PMID:20514076
- AVP (arginine vasopressin): marker, IEP PMID:23406607
- BDNF (brain derived neurotrophic factor): marker, IEP PMID:21890593
- BMPER (BMP binding endothelial regulator): implicated, IAGP PMID:18438686
- C3 (complement C3): marker, IEP PMID:23850638
- C9 (complement C9): implicated, IAGP PMID:18438686
- COMT (catechol-O-methyltransferase): implicated, IAGP PMID:27061230; IAGP PMID:32407152
- CRP (C-reactive protein): marker, IEP PMID:23850638
- CYP2D6 (cytochrome P450 family 2 subfamily D member 6 (gene/pseudogene)): implicated, IMP PMID:10653207
- DRD2 (dopamine receptor D2): implicated, IAGP PMID:19373123
- GAL (galanin and GMAP prepropeptide): implicated, IAGP PMID:24086514
- GALR1 (galanin receptor 1): implicated, IAGP PMID:32757697
- GRK2 (G protein-coupled receptor kinase 2): marker, IEP PMID:14969742
- GRK6 (G protein-coupled receptor kinase 6): marker, IEP PMID:14969742
- NAV3 (neuron navigator 3): implicated, IAGP PMID:18438686
- NGF (nerve growth factor): implicated, IDA PMID:29224006
- NPY1R (neuropeptide Y receptor Y1): implicated, IAGP PMID:31689297; IAGP PMID:32757697
- NTSR1 (neurotensin receptor 1): implicated, IAGP PMID:26384852
- OPRD1 (opioid receptor delta 1): implicated, IAGP PMID:17622222; IAGP PMID:22795689; IAGP PMID:26233486; 6 more
- OPRK1 (opioid receptor kappa 1): implicated, IAGP PMID:17622222
- OPRM1 (opioid receptor mu 1): marker, IEP PMID:14969742 | implicated, IAGP PMID:24086514; IAGP PMID:12815747; IAGP PMID:18181266; 7 more
- PDYN (prodynorphin): implicated, IAGP PMID:19298317; IAGP PMID:22443215; IAGP PMID:28656735
- POMC (proopiomelanocortin): marker, IEP PMID:31940647
- TTC9 (tetratricopeptide repeat domain 9): implicated, IAGP PMID:18438686
- VEGFA (vascular endothelial growth factor A): implicated, IDA PMID:29224006

Shown not to apply (3):
- OPRK1 : not implicated, IAGP PMID:28656735
- OPRM1 : not implicated, IAGP PMID:12960749; IAGP PMID:18181266
- PDYN : not implicated, IAGP PMID:22443215; IAGP PMID:28656735

Further genes annotated to more specific terms (70):
CREB1, CNR1, AP2M1, DBI, ARC, CRH, TPH1, FKBP5, PNOC, MAPK3, GRM5, GRIN2A, ALDH2, FAS, GABBR1, MAPK1, ADRA1A, FOSB, GRIN1, HCRT, AGO2, KCNJ6, GRIA1, GRIA3, TNF,
NPS, GRIA2, BCL2, FOS, OPRL1, NPSR1, CYP2B6, ADRA2A, BCHE, CYP2C19, DRD3, GRM2, NR3C1, IL6, CRHBP, TTC12, SLC6A3, NTRK2, GABRG2, ABAT, DRD4, ACHE, NPY5R, GRIN2B, CRHR1,
TH, CHRM2, GABRB3, GAD2, GDNF, CTNNB1, MC4R, NR3C2, HTR3A, ATP2B1, GAD1, BAX, DLG4, TPH2, LINC02210-CRHR1, PENK, FADD, CARTPT, DRD1, NCAM1
